# LINC00500

Organism: Homo sapiens
Source: Enrichr library lncHUB lncRNA Co-Expression
Set type: genes whose expression correlates most with the named gene across public RNA-seq samples
Resource: https://amp.pharm.mssm.edu/lnchub/

Genes (100):
- ADCY2 (adenylate cyclase 2)
- AKAP6 (A-kinase anchoring protein 6)
- ALDOC (aldolase, fructose-bisphosphate C)
- APBA2 (amyloid beta precursor protein binding family A member 2)
- ARNT2 (aryl hydrocarbon receptor nuclear translocator 2)
- ASPNAT (aspartate N-acetyltransferase)
- ATP1A2 (ATPase Na+/K+ transporting subunit alpha 2)
- ATP6V1G2 (ATPase H+ transporting V1 subunit G2)
- C1orf216 (chromosome 1 open reading frame 216)
- CDH20 (cadherin 20)
- CDK5R1 (cyclin dependent kinase 5 regulatory subunit 1)
- CELF5 (CUGBP Elav-like family member 5)
- CERS1 (ceramide synthase 1)
- CHN1 (chimerin 1)
- CLIP3 (CAP-Gly domain containing linker protein 3)
- CORO2B (coronin 2B)
- CPNE5 (copine 5)
- CPNE6 (copine 6)
- CTNND2 (catenin delta 2)
- CYP46A1 (cytochrome P450 family 46 subfamily A member 1)
- DAAM2 (dishevelled associated activator of morphogenesis 2)
- DNAJC6 (DnaJ heat shock protein family (Hsp40) member C6)
- DPYSL2 (dihydropyrimidinase like 2)
- DTNA (dystrobrevin alpha)
- EDNRB (endothelin receptor type B)
- EFR3B (EFR3 homolog B)
- ELMOD1 (ELMO domain containing 1)
- ENHO (energy homeostasis associated)
- ETNPPL (ethanolamine-phosphate phospho-lyase)
- FAM107A (family with sequence similarity 107 member A)
- FAM178B (family with sequence similarity 178 member B)
- FEZ1 (fasciculation and elongation protein zeta 1)
- FMN2 (formin 2)
- GDF1 (growth differentiation factor 1)
- GNAO1 (G protein subunit alpha o1)
- GNG7 (G protein subunit gamma 7)
- GPM6A (glycoprotein M6A)
- GPM6B (glycoprotein M6B)
- GPRC5B (G protein-coupled receptor class C group 5 member B)
- GRM3 (glutamate metabotropic receptor 3)
- HEPACAM (hepatic and glial cell adhesion molecule)
- HEPN1 (hepatocellular carcinoma, down-regulated 1)
- HPCAL4 (hippocalcin like 4)
- IGSF11 (immunoglobulin superfamily member 11)
- IL17D (interleukin 17D)
- IQCK (IQ motif containing K)
- KCNA2 (potassium voltage-gated channel subfamily A member 2)
- KCNJ10 (potassium inwardly rectifying channel subfamily J member 10)
- KCNJ9 (potassium inwardly rectifying channel subfamily J member 9)
- KCNN3 (potassium calcium-activated channel subfamily N member 3)
- KLHL32 (kelch like family member 32)
- LSAMP (limbic system associated membrane protein)
- MAP1A (microtubule associated protein 1A)
- MLC1 (modulator of VRAC current 1)
- MRO (maestro)
- MTSS2 (MTSS I-BAR domain containing 2)
- MTURN (maturin, neural progenitor differentiation regulator homolog)
- NAP1L3 (nucleosome assembly protein 1 like 3)
- NDRG2 (NDRG family member 2)
- NRG3 (neuregulin 3)
- NRXN1 (neurexin 1)
- NTSR2 (neurotensin receptor 2)
- PACSIN1 (protein kinase C and casein kinase substrate in neurons 1)
- PAQR6 (progestin and adipoQ receptor family member 6)
- PEA15 (proliferation and apoptosis adaptor protein 15)
- PHLPP1 (PH domain and leucine rich repeat protein phosphatase 1)
- PLEKHB1 (pleckstrin homology domain containing B1)
- PNMA8C (PNMA family member 8C)
- PPP2R2B (protein phosphatase 2 regulatory subunit Bbeta)
- QKI (QKI, KH domain containing RNA binding)
- RAB41 (RAB41, member RAS oncogene family)
- RAB6B (RAB6B, member RAS oncogene family)
- RFTN2 (raftlin family member 2)
- RFX4 (regulatory factor X4)
- RTN1 (reticulon 1)
- SEPTIN3 (septin 3)
- SH3GL2 (SH3 domain containing GRB2 like 2, endophilin A1)
- SHISA4 (shisa family member 4)
- SLC1A2 (solute carrier family 1 member 2)
- SLC1A3 (solute carrier family 1 member 3)
- SLC24A4 (solute carrier family 24 member 4)
- SLC39A12 (solute carrier family 39 member 12)
- SLC9A6 (solute carrier family 9 member A6)
- SLCO1C1 (solute carrier organic anion transporter family member 1C1)
- SNCA (synuclein alpha)
- SNCB (synuclein beta)
- SNN (stannin)
- SPARCL1 (SPARC like 1)
- STX1B (syntaxin 1B)
- SYT11 (synaptotagmin 11)
- TAFA5 (TAFA chemokine like family member 5)
- TMOD2 (tropomodulin 2)
- TSC22D4 (TSC22 domain family member 4)
- TSPAN7 (tetraspanin 7)
- TTYH1 (tweety family member 1)
- TTYH2 (tweety family member 2)
- TUBB2A (tubulin beta 2A class IIa)
- TUBB4A (tubulin beta 4A class IVa)
- VXN (vexin)
- WASF3 (WASP family member 3)
